Organism: Homo sapiens
Source: miEAA, GO Annotations indirect mature

microRNAs (20):
- hsa-miR-30a-5p
- hsa-miR-3158-5p
- hsa-miR-98-5p
- hsa-miR-124-3p
- hsa-miR-1184
- hsa-miR-5007-3p
- hsa-miR-510-3p
- hsa-miR-30e-5p
- hsa-miR-3163
- hsa-miR-17-3p
- hsa-miR-155-5p
- hsa-miR-4760-3p
- hsa-miR-30d-5p
- hsa-miR-1205
- hsa-miR-30b-5p
- hsa-miR-889-3p
- hsa-miR-30c-5p
- hsa-miR-1-3p
- hsa-miR-205-5p
- hsa-miR-3121-3p

microRNA set: membrane bending (GO:0097753)
